Organism: Homo sapiens
Source: GeneSigDB
Tissue: Myopathy
Study organism: Human
Platform: affy_U133A
Source paper: PMID 18723858, Table21

Genes (35):
- ACTR3P2 (ACTR3 pseudogene 2)
- ALDH1A1 (aldehyde dehydrogenase 1 family member A1)
- AP5M1 (adaptor related protein complex 5 subunit mu 1)
- ATP1B4 (ATPase Na+/K+ transporting family member beta 4)
- ATP5F1E (ATP synthase F1 subunit epsilon)
- ATP6V1G1 (ATPase H+ transporting V1 subunit G1)
- BNIP3 (BCL2 interacting protein 3)
- BZW1 (basic leucine zipper and W2 domains 1)
- CD9 (CD9 molecule)
- CKB (creatine kinase B)
- CLEC2B (C-type lectin domain family 2 member B)
- COQ2 (coenzyme Q2, polyprenyltransferase)
- COX7A2 (cytochrome c oxidase subunit 7A2)
- DNAJB4 (DnaJ heat shock protein family (Hsp40) member B4)
- FEZ2 (fasciculation and elongation protein zeta 2)
- HSD17B12 (hydroxysteroid 17-beta dehydrogenase 12)
- IDH1 (isocitrate dehydrogenase (NADP(+)) 1)
- KCNJ2 (potassium inwardly rectifying channel subfamily J member 2)
- KLHL21 (kelch like family member 21)
- LDHB (lactate dehydrogenase B)
- LIMCH1 (LIM and calponin homology domains 1)
- LUM (lumican)
- MAOB (monoamine oxidase B)
- MFAP5 (microfibril associated protein 5)
- PPP2CA (protein phosphatase 2 catalytic subunit alpha)
- RANBP6 (RAN binding protein 6)
- REV1 (REV1 DNA directed polymerase)
- S100A4 (S100 calcium binding protein A4)
- SEMA3C (semaphorin 3C)
- SRP9 (signal recognition particle 9)
- TFRC (transferrin receptor)
- TMEM47 (transmembrane protein 47)
- TXNIP (thioredoxin interacting protein)
- UCP3 (uncoupling protein 3)
- ZBED5 (zinc finger BED-type containing 5)

Signature: Myopathy_Eisenberg08_35genes
Table 2. Top differentially expressed transcripts in hereditary inclusion body myopathy (HIBM); the 35 genes with the highest fold difference in expression between healthy and HIBM muscle tissue
